Phenotype: pharyngeal arch 3-7 skeleton
Species: Danio rerio
Database: ZFIN single-gene phenotypes, by affected structure or process
Description: Skeletal and cartilaginous elements of the gill arches; the last five of the set of seven pharyngeal arches; the numbering system can be confusing; generally branchial arch #1 is the first gill arch, or the third pharyngeal arch, but some authors do not follow this convention.
Identifier: ZFA:0000095
Synonyms: branchial arch skeleton; gill arches 1-5 skeleton
Parent terms: is a anatomical entity; is a anatomical cluster; part of splanchnocranium; part of pharyngeal arch 3-7
Child terms with annotated genes: basibranchial (16); gill raker (2); hypobranchial bone (2); ceratobranchial bone (71); copula (1); pharyngeal arch 3 skeleton (45); pharyngeal arch 7 skeleton (100); pharyngeal arch 6 skeleton (46); pharyngeal arch 4 skeleton (45); pharyngeal arch 5 skeleton (44); ceratobranchial cartilage (169); hypobranchial cartilage (8); epibranchial cartilage (2)
Aspect: zebrafish anatomy

Genes whose perturbation gives this phenotype (218):
- airim: (decreased size) airim<hi572Tg/hi572Tg> ZDB-PUB-040708-1; (quality) airim<hi572Tg> ZDB-PUB-060503-2; (quality) airim<hi2677dTg> ZDB-PUB-060503-2
- aldh1a2: (quality) aldh1a2<i26/i26> ZDB-PUB-060503-2; (quality) aldh1a2<u11/u11> ZDB-PUB-060503-2
- aoi: (quality) aoi<tr222d/tr222d> ZDB-PUB-060503-2
- apa: (quality) apa<m364> (AB) ZDB-PUB-060503-2
- aqb: (quality) aqb<to260b/to260b> ZDB-PUB-060503-2; (morphology) aqb<to260b/to260b> ZDB-PUB-970210-11
- atp6ap2: (quality) atp6ap2<hi3681Tg> ZDB-PUB-060503-2
- atp6v1e1b: (quality) atp6v1e1b<hi577aTg> ZDB-PUB-060503-2
- atp7a: (quality) atp7a<vu69/vu69> ZDB-PUB-060503-2
- b3gat3: (quality) b3gat3<hi4205Tg> ZDB-PUB-060503-2; (quality) b3gat3<hi307Tg> ZDB-PUB-060503-2
- b4galt7: (quality) b4galt7<hi1516Tg> ZDB-PUB-060503-2; (morphology) b4galt7<hi1516Tg/hi1516Tg> ZDB-PUB-040708-1; (morphology) b4galt7<hi4063aTg/hi4063aTg> ZDB-PUB-040708-1; 1 more
- bdd: (quality) bdd<cm6> ZDB-PUB-060503-2
- bil: (has fewer parts of type ceratobranchial cartilage) bil<m429/m429> (AB) ZDB-PUB-970210-31; (quality) bil<m429> (AB) ZDB-PUB-060503-2
- brk: (quality) brk<m452> (AB) ZDB-PUB-060503-2
- ccm2: (quality) ccm2<hi296aTg> ZDB-PUB-060503-2
- cdipt: (quality) cdipt<hi559Tg> ZDB-PUB-060503-2
- chn: (quality) chn<b146> (AB) ZDB-PUB-060503-2
- chrna1: (quality) chrna1<tk48d/tk48d> ZDB-PUB-060503-2; (morphology) chrna1<tk48d/tk48d> ZDB-PUB-970210-34
- clcn7: (lacks parts or has fewer parts of type ceratobranchial cartilage) AB + MO1-clcn7 ZDB-PUB-190315-5
- cltca: (quality) cltca<hi2462Tg> ZDB-PUB-060503-2
- cpsf4: (quality) cpsf4<hi1Tg> (AB) ZDB-PUB-060503-2
- creb3l2: (quality) creb3l2<m662> (AB) ZDB-PUB-060503-2
- crip2: (decreased size) WT + MO1-crip2 ZDB-PUB-080306-16
- csnk1a1: (quality) csnk1a1<hi2069Tg> ZDB-PUB-060503-2; (quality) csnk1a1<hi1002Tg> ZDB-PUB-060503-2
- cyp26b1: (quality) cyp26b1<ti230g/ti230g> ZDB-PUB-060503-2
- dad: (quality) dad<m549> (AB) ZDB-PUB-060503-2
- dcaf7: (quality) dcaf7<hi3812Tg> ZDB-PUB-060503-2
- ddx55: (quality) ddx55<hi215Tg> ZDB-PUB-060503-2
- deg: (quality) deg<m412> (AB) ZDB-PUB-060503-2
- disp1: (aplastic) disp1<tm15a/tm15a> ZDB-PUB-091215-20
- doo: (quality) doo<m239> (AB) ZDB-PUB-060503-2
- dul: (quality) dul<tu45/tu45> ZDB-PUB-060503-2; (quality) dul<th34> ZDB-PUB-060503-2
- dzip1: (quality) dzip1<tm79a/tm79a> ZDB-PUB-060503-2
- edaradd: (decreased size) AB/TU + MO1-edaradd ZDB-PUB-150703-13; (decreased size) AB/TU + MO2-edaradd ZDB-PUB-150703-13
- edn1: (quality) edn1<tf216b/tf216b> ZDB-PUB-060503-2
- eif2ak3: (quality) pek<td14/td14> ZDB-PUB-060503-2
- enm: (quality) enm<w16> ZDB-PUB-060503-2
- erc1b: (quality) kim<m533> (AB) ZDB-PUB-060503-2
- ext2: (increased thickness) ext2<to273b/to273b> ZDB-PUB-970210-29; (decreased length) ext2<to273b/to273b> ZDB-PUB-970210-29; (decreased length) ext2<tf205/tf205> ZDB-PUB-970210-29; 17 more
- extl3: (decreased size) extl3<tm70g/tm70g> ZDB-PUB-970210-29; (quality) extl3<tm70g/tm70g> ZDB-PUB-060503-2; (decreased length) extl3<tp67z/tp67z> ZDB-PUB-970210-29; 30 more
- eya1: (quality) eya1<tp85b/tp85b> ZDB-PUB-060503-2; (decreased size) eya1<to15b/to15b> ZDB-PUB-970210-20; (decreased size) eya1<tm90b/tm90b> ZDB-PUB-970210-20; 5 more
- fac: (quality) fac<tj13/tj13> ZDB-PUB-060503-2; (decreased size) fac<tj13/tj13> ZDB-PUB-970210-29
- fam32a: (quality) fam32a<hi3885Tg> ZDB-PUB-060503-2
- fgf3 (fibroblast growth factor 3): (quality) fgf3<t21142/t21142> (TU) ZDB-PUB-060503-2; (absent) AB + MO1-fgf3 ZDB-PUB-130905-15; (quality) fgf3<t24152/t24152> ZDB-PUB-060503-2; 2 more
- fgf8a: (disorganized) fgf8a<ti282a/ti282a> ZDB-PUB-070629-17; (quality) fgf8a<ti282a/ti282a> ZDB-PUB-060503-2
- flc: (quality) flc<m370> (AB) ZDB-PUB-060503-2
- foxd3: (decreased size) WT + MO2-foxd3 + MO3-foxd3 ZDB-PUB-061020-11; (malformed) WT + MO2-foxd3 + MO3-foxd3 ZDB-PUB-061020-11; (malformed) foxd3<ct110aRGt/ct110aRGt> ZDB-PUB-121220-10; 9 more
- foxi1: (quality) foxi1<hi1321Tg> ZDB-PUB-060503-2; (has fewer parts of type ceratobranchial cartilage) foxi1<m271/m271> (AB) ZDB-PUB-970210-31; (quality) foxi1<hi3239Tg> ZDB-PUB-060503-2; 2 more
- fsta: (aplastic) WT + MO1-fsta + MO2-fsta ZDB-PUB-080212-1
- ftt: (decreased size) ftt<tft9/+> ZDB-PUB-160229-5
- ful: (quality) ful<m133/m133> (AB) ZDB-PUB-060503-2
- furina (furin, paired basic amino acid cleaving enzyme a): (quality) furina<td204e/td204e> ZDB-PUB-060503-2; (quality) furina<tg419/tg419> ZDB-PUB-060503-2
- fxyd6: (aplastic) WT + MO1-fxyd6 ZDB-PUB-070614-15
- gars1: (quality) gars1<s266> ZDB-PUB-060503-2
- ger: (decreased size) ger<tc11c/tc11c> ZDB-PUB-970210-29; (necrotic) ger<tc11c/tc11c> ZDB-PUB-970210-29
- get: (morphology) get<ti240/ti240> ZDB-PUB-970210-30; (morphology) get<ty111/ty111> ZDB-PUB-970210-30; (quality) get<ti240/ti240> ZDB-PUB-060503-2; 1 more
- gli1 (GLI family zinc finger 1): (morphology) gli1<tm276b/tm276b> ZDB-PUB-970210-11; (morphology) gli1<ts269/ts269> ZDB-PUB-970210-11; (quality) gli1<ts269/ts269> ZDB-PUB-060503-2; 2 more
- gpc4: (quality) gpc4<hi1688Tg> ZDB-PUB-060503-2; (quality) gpc4<hi1934Tg> ZDB-PUB-060503-2
- gro: (quality) gro<m752> (AB) ZDB-PUB-060503-2; (quality) gro<m643> (AB) ZDB-PUB-060503-2
- hai: (quality) hai<m114> (AB) ZDB-PUB-060503-2
- ham: (quality) ham<te296c/te296c> ZDB-PUB-060503-2; (quality) ham<to16/to16> ZDB-PUB-060503-2
- hdac1: (quality) hdac1<hi2628Tg> ZDB-PUB-060503-2
- hen: (quality) hen<tt209b/tt209b> ZDB-PUB-060503-2; (quality) hen<tq251f/tq251f> ZDB-PUB-060503-2; (quality) hen<tu248/tu248> ZDB-PUB-060503-2
- hot: (quality) hot<tl20b/tl20b> ZDB-PUB-060503-2; (quality) hot<tq213d/tq213d> ZDB-PUB-060503-2; (morphology) hot<tv49b/tv49b> ZDB-PUB-970210-30; 4 more
- hspa8: (aplastic) WT + MO1-hspa8 ZDB-PUB-070614-15
- htt: (has fewer parts of type pharyngeal arch cartilage) AB + MO1-htt ZDB-PUB-090217-4
- ice1: (quality) ice1<hi3655dTg> ZDB-PUB-060503-2
- ints7: (quality) ints7<hi1548Tg> ZDB-PUB-060503-2
- jaw: (quality) jaw<cm14> ZDB-PUB-060503-2
- jey: (quality) jey<cm15> ZDB-PUB-060503-2
- kat6a: (quality) kat6a<b719/b719> (AB) ZDB-PUB-060503-2; (quality) kat6a<b999/b999> ZDB-PUB-060503-2
- kita: (quality) kita<tm102c> ZDB-PUB-060503-2; (morphology) kita<tm102c/tm102c> ZDB-PUB-970210-32
- kno: (quality) kno<cm17> ZDB-PUB-060503-2
- knz: (aplastic) knz<tft78/tft78> (AB) ZDB-PUB-110119-23; (aplastic) knz<tft78/+> (AB) ZDB-PUB-110119-23
- koi: (morphology) koi<tl226d/tl226d> ZDB-PUB-970210-30; (quality) koi<tl226d/tl226d> ZDB-PUB-060503-2
- lit: (has fewer parts of type ceratobranchial cartilage) lit<m181/m181> (AB) ZDB-PUB-970210-31; (has fewer parts of type ceratobranchial cartilage) lit<m433/m433> (AB) ZDB-PUB-970210-31
- ljw: (quality) ljw<m82> (AB) ZDB-PUB-060503-2
- luc: (quality) luc<ty18> ZDB-PUB-060503-2; (morphology) luc<ty18/ty18> ZDB-PUB-970210-9
- lyo: (hypoplastic) lyo<tft69/tft69> (AB) ZDB-PUB-110119-23; (aplastic) lyo<tft69/tft69> (AB) ZDB-PUB-110119-23
- mbtps1: (quality) mbtps1<hi1487Tg> ZDB-PUB-060503-2
- mcm5: (quality) mcm5<m850/m850> ZDB-PUB-060503-2
- med12: (quality) med12<y81/y81> ZDB-PUB-060503-2; (quality) med12<y82/y82> ZDB-PUB-060503-2; (quality) shr<m33> (AB) ZDB-PUB-060503-2
- med24: (quality) med24<w24/w24> ZDB-PUB-060503-2
- mef2ca: (quality) mef2ca<tn213/tn213> ZDB-PUB-060503-2; (morphology) mef2ca<tn213/tn213> ZDB-PUB-970210-30
- mlk: (quality) mlk<tv10/tv10> ZDB-PUB-060503-2; (morphology) mlk<tv10/tv10> ZDB-PUB-970210-16
- mtc: (quality) mtc<ta221/ta221> ZDB-PUB-060503-2; (morphology) mtc<ta221/ta221> ZDB-PUB-970210-20
- myf5: (absent) AB + MO1-myf5 ZDB-PUB-130905-15; (absent) AB + MO3-myf5 + MO4-tp53 ZDB-PUB-130905-15
- ndst1a: (decreased size) y1Tg + MO1-ndst1a + MO4-tp53 ZDB-PUB-150315-6; (decreased size) y1Tg + MO2-ndst1a + MO4-tp53 ZDB-PUB-150315-6
- neurog1: (quality) neurog1<hi1059Tg> ZDB-PUB-060503-2
- noc: (quality) noc<m579> (AB) ZDB-PUB-060503-2
- nog1: (aplastic) WT + MO1-nog1 ZDB-PUB-080212-1
- nup107: (chondrocyte absent) nup107<tsu068Gt/tsu068Gt> (AB) ZDB-PUB-120927-15; (chondroblast absent) nup107<tsu068Gt/tsu068Gt> (AB) ZDB-PUB-120927-15; (absent) nup107<tsu068Gt/tsu068Gt> (AB) ZDB-PUB-120927-15
- odk: (quality) odk<hi1042Tg> ZDB-PUB-060503-2
- pbx4 (pre-B-cell leukemia transcription factor 4): (quality) pbx4<hi1126Tg> ZDB-PUB-060503-2; (quality) pbx4<hi933Tg> ZDB-PUB-060503-2; (quality) pbx4<b557/b557> ZDB-PUB-060503-2
- pel: (quality) pel<m207> (AB) ZDB-PUB-060503-2; (quality) pel<m202> (AB) ZDB-PUB-060503-2
- pio: (quality) pio<ts41/ts41> ZDB-PUB-060503-2; (quality) pio<tb202/tb202> ZDB-PUB-060503-2; (quality) pio<to75a/to75a> ZDB-PUB-060503-2; 2 more
- plcb3: (quality) plcb3<tg203e/tg203e> ZDB-PUB-060503-2; (quality) plcb3<th210/th210> ZDB-PUB-060503-2; (decreased length) plcb3<th210/th210> ZDB-PUB-970210-30; 1 more
- plod3 (procollagen-lysine, 2-oxoglutarate 5-dioxygenase 3): (quality) mgt<m503> (AB) ZDB-PUB-060503-2; (quality) mgt<m635> (AB) ZDB-PUB-060503-2; (quality) mgt<m350> (AB) ZDB-PUB-060503-2
- pold1: (quality) pold1<ta53c/ta53c> ZDB-PUB-060503-2; (quality) pold1<ty76/ty76> ZDB-PUB-060503-2; (decreased size) pold1<tf21c/tf21c> ZDB-PUB-970210-29; 3 more
- ponzr1: (aplastic) WT + MO1-ponzr1 ZDB-PUB-070614-15; (aplastic) WT + MO1-ponzr1 ZDB-PUB-120127-1
- pos: (quality) pos<m485> (AB) ZDB-PUB-060503-2
- ppox: (quality) ppo<cm21> ZDB-PUB-060503-2
- prdm1a: (quality) prdm1a<m805/m805> ZDB-PUB-060503-2
- puo: (quality) puo<cm22> ZDB-PUB-060503-2
- puz: (quality) puz<tp49c/tp49c> ZDB-PUB-060503-2; (decreased size) puz<tp49c/tp49c> ZDB-PUB-970210-29
- rbm19: (decreased size) rbm19<fw07g/fw07g> (TL) ZDB-PUB-030728-19; (hypoplastic) rbm19<fw07g/fw07g> (TL) ZDB-PUB-030728-19
- rdy: (quality) rdy<m529> (AB) ZDB-PUB-060503-2
- rerea: (quality) rerea<tw220c/tw220c> ZDB-PUB-060503-2; (absent) rerea<tb210/tb210> ZDB-PUB-970210-29; (decreased size) rerea<tw220c/tw220c> ZDB-PUB-970210-29; 1 more
- ric8b: (quality) ric8b<hi2039aTg> ZDB-PUB-060503-2
- rix: (quality) rix<m526> (AB) ZDB-PUB-060503-2
- roh: (quality) roh<m193> (AB) ZDB-PUB-060503-2
- rpn2: (quality) rpn2<hi3583Tg> ZDB-PUB-060503-2
- sbd: (morphology) sbd<tm337c/tm337c> ZDB-PUB-970210-17; (quality) sbd<tm337c/tm337c> ZDB-PUB-060503-2
- sbl: (decreased size) sbl<to4/to4> ZDB-PUB-970210-29
- sec61a1a: (quality) sec61a1a<hi2839bTg> ZDB-PUB-060503-2; (quality) sec61a1a<hi1058Tg> ZDB-PUB-060503-2
- ser: (quality) ser<tk18/tk18> ZDB-PUB-060503-2
- sff: (quality) sff<cm25> ZDB-PUB-060503-2
- skr: (quality) skr<cm23> ZDB-PUB-060503-2
- slc25a24l: (quality) slc25a24l<hi4063bTg> ZDB-PUB-060503-2
- slc35b2: (increased size) slc35b2<to216z/to216z> ZDB-PUB-970210-36; (quality) slc35b2<to216z/to216z> ZDB-PUB-060503-2; (decreased length) slc35b2<to216z/to216z> ZDB-PUB-970210-29; 2 more
- slc35d1a (solute carrier family 35 member D1a): (quality) slc35d1a<hi3378Tg> ZDB-PUB-060503-2
- smad5: (quality) smad5<ta206/ta206> ZDB-PUB-060503-2; (morphology) smad5<ta206/ta206> ZDB-PUB-970210-21; (quality) smad5<m169/m169> (AB) ZDB-PUB-060503-2
- smchd1: (has fewer parts of type ceratobranchial cartilage) zf195Tg + CRISPR1-smchd1 (AB) ZDB-PUB-170110-3; (has fewer parts of type ceratobranchial cartilage) zf195Tg + MO1-smchd1 (AB) ZDB-PUB-170110-3; (has fewer parts of type ceratobranchial cartilage) zf195Tg + MO2-smchd1 (AB) ZDB-PUB-170110-3
- smo (smoothened, frizzled class receptor): (quality) smo<hi1640Tg> ZDB-PUB-060503-2; (quality) smo<hi229Tg> ZDB-PUB-060503-2
- snapc4: (absent) snapc4<m1045/m1045> (AB) ZDB-PUB-120416-6
- sox9a: (quality) sox9a<tw37/tw37> ZDB-PUB-060503-2; (quality) sox9a<hi1134Tg> ZDB-PUB-060503-2
- spl: (quality) spl<m636> (AB) ZDB-PUB-060503-2
- srp68: (quality) srp68<hi4153Tg> ZDB-PUB-060503-2
- stn: (quality) stn<m617> (AB) ZDB-PUB-060503-2
- stp_m365: (quality) stp_m365<m365> (AB) ZDB-PUB-060503-2
- tbo: (quality) tbo<m182> (AB) ZDB-PUB-060503-2
- tbx1: (decreased size) tbx1<tm208/tm208> ZDB-PUB-001017-2; (decreased size) tbx1<tu285/tu285> ZDB-PUB-001017-2; (quality) tbx1<tm208/tm208> ZDB-PUB-060503-2
- tem: (quality) tem<m657> (AB) ZDB-PUB-060503-2
- tfap2a: (quality) tfap2a<m819/m819> ZDB-PUB-060503-2; (quality) tfap2a<ts213/ts213> ZDB-PUB-060503-2; (decreased size) tfap2a<m610/m610> ZDB-PUB-111019-4; 5 more
- tgfb3: (hypoplastic) SING + MO1-tgfb3 + MO2-tgfb3 ZDB-PUB-100427-5; (hypoplastic) SING + MO2-tgfb3 ZDB-PUB-100427-5; (hypoplastic) SING + MO1-tgfb3 ZDB-PUB-100427-5; 1 more
- thi: (has fewer parts of type ceratobranchial cartilage) thi<m214/m214> (AB) ZDB-PUB-970210-31; (quality) thi<m214> (AB) ZDB-PUB-060503-2
- tinagl1: (lacks parts or has fewer parts of type ceratobranchial cartilage) TU + MO2-tinagl1 + MO3-tinagl1 ZDB-PUB-160601-3; (lacks parts or has fewer parts of type ceratobranchial cartilage) TU + MO2-tinagl1 ZDB-PUB-160601-3; (lacks parts or has fewer parts of type ceratobranchial cartilage) TU + MO3-tinagl1 ZDB-PUB-160601-3
- tln1: (quality) tln1<hi3093Tg> ZDB-PUB-060503-2
- trappc11: (quality) trappc11<hi1532bTg> ZDB-PUB-060503-2
- ufd1l: (quality) ufd1l<hi3471Tg> ZDB-PUB-060503-2
- ugdh: (quality) ugdh<m310> (AB) ZDB-PUB-060503-2; (quality) ugdh<m151/m151> (AB) ZDB-PUB-060503-2
- unm_m143: (quality) unm_m143<m143> (AB) ZDB-PUB-060503-2
- unm_m693: (quality) unm_m693<m693> (AB) ZDB-PUB-060503-2
- unm_m708: (quality) unm_m708<m708> (AB) ZDB-PUB-060503-2
- unm_m756: (quality) unm_m756<m756> (AB) ZDB-PUB-060503-2
- unm_s206: (quality) unm_s206<s206> ZDB-PUB-060503-2
- unm_s245: (quality) unm_s245<s245> ZDB-PUB-060503-2
- unm_s273: (quality) unm_s273<s273> ZDB-PUB-060503-2
- unm_s606: (quality) unm_s606<s606> ZDB-PUB-060503-2
- unm_ta42: (decreased size) unm_ta42<ta42/ta42> ZDB-PUB-970210-29; (quality) unm_ta42<ta42> ZDB-PUB-060503-2
- unm_ta85d: (quality) unm_ta85d<ta85d> ZDB-PUB-060503-2; (decreased size) unm_ta85d<ta85d/ta85d> ZDB-PUB-970210-29
- unm_tc294a: (quality) unm_tc294a<tc294a> ZDB-PUB-060503-2
- unm_tc4: (morphology) unm_tc4<tc4/tc4> ZDB-PUB-970210-30; (quality) unm_tc4<tc4> ZDB-PUB-060503-2
- unm_td207: (morphology) unm_td207<td207/td207> ZDB-PUB-970210-30; (quality) unm_td207<td207> ZDB-PUB-060503-2
- unm_te292d: (quality) unm_te292d<te292d> ZDB-PUB-060503-2; (morphology) unm_te292d<te292d/te292d> ZDB-PUB-970210-30
- unm_te322: (morphology) unm_te322<te322/te322> ZDB-PUB-970210-19; (quality) unm_te322<te322> ZDB-PUB-060503-2
- unm_tf214f: (quality) unm_tf214f<tf214f> ZDB-PUB-060503-2
- unm_tft12: (aplastic) unm_tft12<tft12/tft12> (AB) ZDB-PUB-110119-23
- unm_tft131: (aplastic) unm_tft131<tft131/tft131> (AB) ZDB-PUB-110119-23
- unm_tg18: (quality) unm_tg18<tg18> ZDB-PUB-060503-2
- unm_tg212: (quality) unm_tg212<tg212> ZDB-PUB-060503-2; (morphology) unm_tg212<tg212/tg212> ZDB-PUB-970210-30
- unm_tg239a: (quality) unm_tg239a<tg239a> ZDB-PUB-060503-2
- unm_tg279: (quality) unm_tg279<tg279> ZDB-PUB-060503-2
- unm_tg290x: (quality) unm_tg290x<tg290x> (TU) ZDB-PUB-060503-2
- unm_tg414a: (quality) unm_tg414a<tg414a> ZDB-PUB-060503-2
- unm_th5d: (quality) unm_th5d<th5d> ZDB-PUB-060503-2
- unm_th9: (quality) unm_th9<th9> ZDB-PUB-060503-2
- unm_ti236: (morphology) unm_ti236<ti236/ti236> ZDB-PUB-970210-30; (quality) unm_ti236<ti236> ZDB-PUB-060503-2
- unm_tj214: (quality) unm_tj214<tj214> ZDB-PUB-060503-2; (morphology) unm_tj214<tj214/tj214> ZDB-PUB-970210-30
- unm_tj229g: (quality) unm_tj229g<tj229g> ZDB-PUB-060503-2
- unm_tj266c: (quality) unm_tj266c<tj266c> ZDB-PUB-060503-2; (morphology) unm_tj266c<tj266c/tj266c> ZDB-PUB-970210-16
- unm_tl17a: (decreased size) unm_tl17a<tl17a/tl17a> ZDB-PUB-970210-29; (quality) unm_tl17a<tl17a> ZDB-PUB-060503-2
- unm_tl205: (quality) unm_tl205<tl205> ZDB-PUB-060503-2; (morphology) unm_tl205<tl205/tl205> ZDB-PUB-970210-30
- unm_tm102e: (quality) unm_tm102e<tm102e> ZDB-PUB-060503-2
- unm_tm42d: (quality) unm_tm42d<tm42d> ZDB-PUB-060503-2
- unm_tm46b: (quality) unm_tm46b<tm46b> ZDB-PUB-060503-2; (decreased size) unm_tm46b<tm46b/tm46b> ZDB-PUB-970210-29
- unm_tm70f: (quality) unm_tm70f<tm70f> ZDB-PUB-060503-2
- unm_tm78: (quality) unm_tm78<tm78> ZDB-PUB-060503-2
- unm_tm83c: (decreased size) unm_tm83c<tm83c/tm83c> ZDB-PUB-970210-29; (quality) unm_tm83c<tm83c> ZDB-PUB-060503-2
- unm_tm88e: (quality) unm_tm88e<tm88e> ZDB-PUB-060503-2
- unm_tm9d: (quality) unm_tm9d<tm9d> ZDB-PUB-060503-2
- unm_tn14: (quality) unm_tn14<tn14> ZDB-PUB-060503-2
- unm_tn17: (morphology) unm_tn17<tn17/tn17> ZDB-PUB-970210-30; (quality) unm_tn17<tn17> ZDB-PUB-060503-2
- unm_tn20c: (quality) unm_tn20c<tn20c> ZDB-PUB-060503-2
- unm_to219: (quality) unm_to219<to219> ZDB-PUB-060503-2; (morphology) unm_to219<to219/to219> ZDB-PUB-970210-21
- unm_to259b: (quality) unm_to259b<to259b> ZDB-PUB-060503-2; (morphology) unm_to259b<to259b/to259b> ZDB-PUB-970210-30
- unm_to273c: (quality) unm_to273c<to273c> ZDB-PUB-060503-2; (decreased size) unm_to273c<to273c/to273c> ZDB-PUB-970210-29; (drooping) unm_to273c<to273c/to273c> ZDB-PUB-970210-29
- unm_to274: (quality) unm_to274<to274> ZDB-PUB-060503-2; (morphology) unm_to274<to274/to274> ZDB-PUB-970210-30
- unm_to79b: (quality) unm_to79b<to79b> ZDB-PUB-060503-2
- unm_tp230: (quality) unm_tp230<tp230> ZDB-PUB-060503-2
- unm_tp46: (quality) unm_tp46<tp46> ZDB-PUB-060503-2
- unm_tq221a: (morphology) unm_tq221a<tq221a/tq221a> ZDB-PUB-970210-30; (quality) unm_tq221a<tq221a> ZDB-PUB-060503-2
- unm_tq235b: (absent) unm_tq235b<tq235b/tq235b> ZDB-PUB-970210-29; (quality) unm_tq235b<tq235b> ZDB-PUB-060503-2; (aplastic) unm_tq235b<tq235b/tq235b> ZDB-PUB-970210-29
- unm_tq253g: (quality) unm_tq253g<tq253g> ZDB-PUB-060503-2
- unm_tr206c: (morphology) unm_tr206c<tr206c/tr206c> ZDB-PUB-970210-30; (quality) unm_tr206c<tr206c> ZDB-PUB-060503-2
- unm_tt209c: (quality) unm_tt209c<tt209c> ZDB-PUB-060503-2; (morphology) unm_tt209c<tt209c/tt209c> ZDB-PUB-970210-30
- unm_tt227c: (quality) unm_tt227c<tt227c> ZDB-PUB-060503-2
- unm_tu259: (quality) unm_tu259<tu259> ZDB-PUB-060503-2; (morphology) unm_tu259<tu259/tu259> ZDB-PUB-970210-30
- unm_tv42b: (quality) unm_tv42b<tv42b> ZDB-PUB-060503-2
- unm_tv60c: (decreased size) unm_tv60c<tv60c/tv60c> ZDB-PUB-970210-29; (quality) unm_tv60c<tv60c> ZDB-PUB-060503-2
- unm_tw4: (quality) unm_tw4<tw4> ZDB-PUB-060503-2
- unm_tx224: (quality) unm_tx224<tx224> ZDB-PUB-060503-2
- unm_tx238c: (morphology) unm_tx238c<tx238c/tx238c> ZDB-PUB-970210-30; (quality) unm_tx238c<tx238c> ZDB-PUB-060503-2
- unm_tx238f: (quality) unm_tx238f<tx238f> ZDB-PUB-060503-2; (decreased size) unm_tx238f<tx238f/tx238f> ZDB-PUB-970210-29
- unm_ty103a: (decreased size) unm_ty103a<ty103a/ty103a> ZDB-PUB-970210-29; (quality) unm_ty103a<ty103a> ZDB-PUB-060503-2
- unm_ty118a: (morphology) unm_ty118a<ty118a/ty118a> ZDB-PUB-970210-30; (quality) unm_ty118a<ty118a> ZDB-PUB-060503-2
- unm_ty17b: (quality) unm_ty17b<ty17b> ZDB-PUB-060503-2
- unm_ty224: (quality) unm_ty224<ty224> ZDB-PUB-060503-2
- unm_ty22e: (quality) unm_ty22e<ty22e> ZDB-PUB-060503-2
- unm_ty5: (quality) unm_ty5<ty5> ZDB-PUB-060503-2
- unm_ty7c: (quality) unm_ty7c<ty7c> ZDB-PUB-060503-2
- uxs1: (quality) uxs1<hi954Tg> ZDB-PUB-060503-2
- vdra: (aplastic) vdr<tft100/tft100> (AB) ZDB-PUB-110119-23
- wdr1: (quality) wdr1<hi1532aTg> ZDB-PUB-060503-2
- wdr82: (quality) wdr82<hi2914Tg> ZDB-PUB-060503-2
- wib: (quality) wib<m384> (AB) ZDB-PUB-060503-2
- wnt11f2: (quality) wnt11f2<tx226/tx226> ZDB-PUB-060503-2
- wnt3a: (decreased size) WT + MO1-wnt3a ZDB-PUB-080306-16
- wnt5b: (quality) wnt5b<ta98/ta98> ZDB-PUB-060503-2; (quality) wnt5b<ti265/ti265> ZDB-PUB-060503-2; (quality) wnt5b<tc271b/tc271b> ZDB-PUB-060503-2; 3 more

Further genes annotated to more specific terms (186):
acsl4b, acvr2aa, acvr2ba, acvrl1, ahctf1, aldh1l1, alx1, atp2b1a, axin1, barx1, bmp2b, brpf1, c1ql4l, cad, camk1da, ccn2a, cdc16, cdh2, cfdp1, chd7, chst6, cnbpa, col11a2, cpsf1, crispld2,
csf1ra, csf1rb, cygb1, dcn, ddrgk1, disc1, dlx1a, dlx2a, dlx3b, dmrt2b, ece1, eda, edar, egf, egr1, eif3ea, elf3, esco2, esr1, esr2a, esrra, faf1, fam50a, fgfr3, fgfrl1a,
fgfrl1b, fosab, foxe1, foxl1, frk, frzb, fxn, fzd7a, fzd8a, gcm2, gdf6a, gli2a, gpatch3, grhl3, h3-3a, hcfc1b, hdac4, hes4, hinfp, hmgcrb, hmgcs1, ids, ihha, ikbkb, irx7,
itga5, kat2a, kat2b, kdm6a, lbh, lef1, lix1l, loxl3b, lrp13b, lrp5, ltbp1, ltv1, macc1, mafbb, mapre2, marcksa, marcksb, marcksl1b, mars1, mecom, med14, meis1b, mir27a, mkxa, mmachc,
msx1a, mynn, nansa, nfybb, nkx2-3, nkx2-5, nkx3-2, nolc1, nomo, nr2f5, nr3c1, nsd2, nucleolin, nup62l, otx2b, p2rx3a, panx3, pax1a, pax1b, pax9, pgap1, pitx2, pkdccb, pknox1.2, pls3,
polr1a, polr1c, polr1d, prdm16, prkci, psmd12, ptch2, pthlhb, rbbp4, rfc2, rfc5, ric1, rmrp, rptor, rspo2, rspo3, runx3, sbds, scpp5, sec24d, sema3e, sh3pxd2aa, shoc2, slc10a7, smarcal1,
smoc2, sox10, sox9b, sp7, sparc, src, ssuh2rs1, stat3, stra6, tapt1b, tasp1, thap11, tnnt2a, tp73, trpm7, trrap, tshz2, uba2, ube2ib, unc45a, unc45b, unm_t301394, unm_t30458, vdrb, vgll4l,
vps4b, vwa1, wdr11, wls, wnt10a, wnt11, wnt4, wnt9a, wnt9b, yap1, znf143b
